Organism: Aspergillus nidulans FGSC A4
Source: Gene Ontology annotations
Aspect: molecular function
Evidence codes: IBA biological aspect of ancestor

Genes annotated directly (2):
- erg2: enables, IBA
- ANIA_07211 (EXPERA domain-containing protein): enables, IBA

GO term: C-8 sterol isomerase activity
Catalysis of the reaction: fecosterol = episterol.
Identifier: GO:0000247
Synonyms: delta-8-delta-7 sterol isomerase activity
Parent terms: is a intramolecular oxidoreductase activity, transposing C=C bonds
